Organism: Canis lupus familiaris
Source: Gene Ontology annotations
Aspect: biological process
Evidence codes: IBA biological aspect of ancestor; IEA electronic annotation

Genes annotated directly (2):
- BFAR (bifunctional apoptosis regulator): involved in, IEA
- DDRGK1 (DDRGK domain containing 1): involved in, IBA; IEA

GO term: negative regulation of IRE1-mediated unfolded protein response
Any process that stops, prevents or reduces the frequency, rate or extent of the IRE1-mediated unfolded protein response.
Identifier: GO:1903895
Synonyms: down regulation of endoplasmic reticulum unfolded protein response; IRE1 signaling; down regulation of IRE1 branch of UPR; down regulation of IRE1-mediated unfolded protein response; down regulation of UPR signaling by IRE1 stress sensor; down-regulation of endoplasmic reticulum unfolded protein response; IRE1 signaling; down-regulation of IRE1 branch of UPR
Parent terms: is a negative regulation of endoplasmic reticulum unfolded protein response; is a regulation of IRE1-mediated unfolded protein response
Regulates: negatively regulates IRE1-mediated unfolded protein response
